Organism: Homo sapiens
Source: Harmonizome dataset GeneRIF Biological Term Annotations
Set type: biological term
Association: gene-biological term associations from literature-supported statements describing functions of genes
Measurement: association by literature curation

Genes (8):
C6, C8A, CFTR, CR1, CR2, IMP3, SLC11A1, VEGFA

Gene set: mac
A protein complex produced by sequentially activated components of the complement cascade inserted into a target cell membrane and forming a pore leading to cell lysis via ion and water flow. (Gene Ontology, GO_0005579)
